Organism: Homo sapiens
Source: Enrichr library DisGeNET
Set type: genes associated with a disease
Resource: https://www.disgenet.org

Genes (50):
RNASEH2A, PEX1, PCNT, CEP152, ATR, ATRIP, RUNX2, CPAP, ASPH, C12orf57, RMRP, KLHL7, XRCC4, POLD1, THRB, LMNA, ERF, NSD2, ASXL1, FGFR3, SLC2A10, ATP7A, TWIST1, COL3A1, CREBBP,
FGFRL1, ZMPSTE24, MBTPS2, BANF1, DNA2, PEPD, TRAIP, LETM1, PTF1A, ALG9, WRN, NHEJ1, COL1A2, PLK4, NBN, CTBP1, RBBP8, VPS13B, CENPE, UBR1, EP300, TBCE, COL1A1, FGFR2, CPLX1

Set: Convex nasal ridge
